Relations of Homo sapiens DDX31 in curated interaction databases, through Pathway Commons

DDX31 interacts with ABT1 (BioGRID) [PMID 33961781]; ADARB1 (BioGRID) [PMID 33961781]; AHSG (IntAct/BioGRID) [PMID 28514442]; ALB (IntAct/BioGRID) [PMID 28514442, 33961781]; ANOS1 (BioGRID) [PMID 33961781]; APEX1 (BioGRID) [PMID 34079125]; APOA1 (IntAct/BioGRID) [PMID 28514442, 33961781]; APOBEC3C (BioGRID) [PMID 33961781]; AZGP1 (IntAct/BioGRID) [PMID 28514442, 33961781]; B2M (BioGRID) [PMID 33961781]; BPIFA1 (IntAct/BioGRID) [PMID 28514442, 33961781]; BPIFB1 (IntAct/BioGRID) [PMID 28514442, 33961781]; BPIFB2 (IntAct/BioGRID) [PMID 28514442, 33961781]; C3 (IntAct/BioGRID) [PMID 28514442, 33961781]; C6orf58 (IntAct/BioGRID) [PMID 28514442, 33961781]; CAND1 (IntAct/BioGRID) [PMID 21145461]; CBX6 (BioGRID) [PMID 33961781]; CCDC137 (BioGRID) [PMID 33961781]; CCDC140 (BioGRID) [PMID 33961781]; CDC14B (IntAct/BioGRID) [PMID 27880917]; CENPA (BioGRID) [PMID 34079125]; CIAO1 (IntAct/BioGRID) [PMID 24981860]; CIT (BioGRID) [PMID 31586073]; CKAP5 (BioGRID) [PMID 26496610]; CLU (IntAct/BioGRID) [PMID 28514442, 33961781].
DDX31 interacts with CNBP (IntAct/BioGRID) [PMID 28514442, 33961781]; COIL (BioGRID) [PMID 34079125]; COX8A (BioGRID) [PMID 34079125]; CP (IntAct/BioGRID) [PMID 28514442, 33961781]; CST1 (IntAct/BioGRID) [PMID 28514442, 33961781]; CST2 (IntAct/BioGRID) [PMID 28514442, 33961781]; CST3 (IntAct/BioGRID) [PMID 28514442, 33961781]; CST4 (IntAct/BioGRID) [PMID 28514442, 33961781]; CTBP2 (BioGRID) [PMID 30585266]; DDRGK1 (BioGRID) [PMID 32807901]; DDX21 (BioGRID) [PMID 33961781]; DDX23 (BioGRID) [PMID 34079125]; DDX24 (BioGRID) [PMID 22939629]; DGCR8 (IntAct/BioGRID) [PMID 28514442, 33961781]; DHX40 (BioGRID) [PMID 34079125]; DKC1 (BioGRID) [PMID 26344197]; DMBT1 (IntAct/BioGRID) [PMID 28514442, 33961781]; DNAJB6 (BioGRID) [PMID 33957083]; DOT1L (BioGRID) [PMID 35850772]; EIF6 (BioGRID) [PMID 34079125]; ESR1 (IntAct/BioGRID) [PMID 31527615]; ESR2 (BioGRID) [PMID 29509190]; ETV3 (IntAct/BioGRID) [PMID 35140242]; FAU (BioGRID) [PMID 33961781]; FBL (IntAct/BioGRID) [PMID 29568061, 34079125].
DDX31 interacts with FGF13 (BioGRID) [PMID 33961781]; FGF17 (BioGRID) [PMID 33961781]; FGF8 (IntAct/BioGRID) [PMID 28514442, 33961781]; FGFBP1 (BioGRID) [PMID 33961781]; FOXA1 (BioGRID) [PMID 27926873]; GC (IntAct/BioGRID) [PMID 28514442, 33961781]; GPATCH4 (IntAct/BioGRID) [PMID 28514442, 33961781]; H1-1 (BioGRID) [PMID 33961781]; H1-2 (BioGRID) [PMID 33961781]; H1-3 (BioGRID) [PMID 33961781]; H1-4 (IntAct/BioGRID) [PMID 28514442, 33961781]; H1-5 (BioGRID) [PMID 33961781]; H1-7 (BioGRID) [PMID 33961781]; H1-8 (BioGRID) [PMID 33961781]; H2AB2 (BioGRID) [PMID 33961781]; H2AB3 (BioGRID) [PMID 33961781]; H2AC11 (BioGRID) [PMID 33961781]; H2AC13 (BioGRID) [PMID 33961781]; H2AC15 (BioGRID) [PMID 33961781]; H2AC16 (BioGRID) [PMID 33961781]; H2AC17 (BioGRID) [PMID 33961781]; H2BC10 (BioGRID) [PMID 34079125]; H2BC4 (BioGRID) [PMID 34079125]; H2BC6 (BioGRID) [PMID 34079125]; H2BC7 (BioGRID) [PMID 34079125].
DDX31 interacts with H2BC8 (BioGRID) [PMID 34079125]; H3C1 (IntAct/BioGRID) [PMID 29568061, 36089195]; H3C10 (IntAct/BioGRID) [PMID 29568061, 36089195]; H3C11 (IntAct/BioGRID) [PMID 29568061, 36089195]; H3C12 (IntAct/BioGRID) [PMID 29568061, 36089195]; H3C2 (IntAct/BioGRID) [PMID 29568061, 36089195]; H3C3 (IntAct/BioGRID) [PMID 29568061, 36089195]; H3C4 (IntAct/BioGRID) [PMID 29568061, 36089195]; H3C6 (IntAct/BioGRID) [PMID 29568061, 36089195]; H3C7 (IntAct/BioGRID) [PMID 29568061, 36089195]; H3C8 (IntAct/BioGRID) [PMID 29568061, 36089195]; HMGN4 (BioGRID) [PMID 33961781]; HNRNPU (BioGRID) [PMID 26496610]; HP (IntAct/BioGRID) [PMID 28514442, 33961781]; HPX (IntAct/BioGRID) [PMID 28514442, 33961781]; IGHA1 (IntAct) [PMID 28514442]; IGHA2 (IntAct) [PMID 28514442]; IGHG1 (IntAct) [PMID 28514442]; IGHG2 (IntAct) [PMID 28514442]; IGHM (IntAct/BioGRID) [PMID 28514442, 33961781]; IGKC (IntAct) [PMID 28514442]; IGLC2 (IntAct/BioGRID) [PMID 28514442, 33961781]; IGLC3 (IntAct) [PMID 28514442]; IGLL5 (IntAct/BioGRID) [PMID 28514442, 33961781]; IL17B (BioGRID) [PMID 33961781].
DDX31 interacts with ILF2 (IntAct/BioGRID) [PMID 26186194, 28514442, 33961781]; ILF3 (BioGRID) [PMID 29395067, 33961781]; JCHAIN (IntAct/BioGRID) [PMID 28514442, 33961781]; JUN (IntAct) [PMID 25609649]; KLF12 (IntAct/BioGRID) [PMID 35140242]; KLF16 (IntAct/BioGRID) [PMID 35140242]; KNOP1 (IntAct/BioGRID) [PMID 28514442]; KRR1 (BioGRID) [PMID 33961781]; LACRT (IntAct/BioGRID) [PMID 28514442, 33961781]; LCN1 (IntAct/BioGRID) [PMID 28514442, 33961781]; LCN2 (IntAct/BioGRID) [PMID 28514442, 33961781]; LHX1 (IntAct/BioGRID) [PMID 35140242]; LHX2 (IntAct/BioGRID) [PMID 35140242]; LIN28A (IntAct/BioGRID) [PMID 33961781, 34816099]; LIN28B (BioGRID) [PMID 33961781]; LLPH (BioGRID) [PMID 33961781]; LPO (IntAct/BioGRID) [PMID 28514442, 33961781]; LTF (IntAct/BioGRID) [PMID 28514442, 33961781]; LYAR (BioGRID) [PMID 33961781]; LYZ (IntAct/BioGRID) [PMID 28514442, 33961781]; MACROH2A2 (IntAct/BioGRID) [PMID 28514442]; MAGEB10 (IntAct/BioGRID) [PMID 28514442, 33961781]; MAGEB2 (BioGRID) [PMID 33961781]; MAST1 (IntAct/BioGRID) [PMID 32707033]; MECP2 (IntAct/BioGRID) [PMID 28514442, 33961781].
DDX31 interacts with MED19 (IntAct) [PMID 15175163]; MED29 (IntAct) [PMID 15175163]; MEN1 (BioGRID) [PMID 35850772]; MKI67 (IntAct/BioGRID) [PMID 26949251]; MNDA (IntAct/BioGRID) [PMID 25665578]; MSLN (IntAct/BioGRID) [PMID 28514442, 33961781]; MUC5B (IntAct/BioGRID) [PMID 28514442, 33961781]; MYBBP1A (BioGRID) [PMID 33961781]; MYC (BioGRID) [PMID 36424410]; MYCN (BioGRID) [PMID 35013218]; NEIL1 (BioGRID) [PMID 33961781]; NHLH1 (IntAct/BioGRID) [PMID 35140242]; NIFK (IntAct/BioGRID) [PMID 26186194, 28514442, 34079125]; NLE1 (BioGRID) [PMID 37689310]; NOC2L (BioGRID) [PMID 26344197]; NOL12 (IntAct/BioGRID) [PMID 26186194, 28514442]; NOP2 (BioGRID) [PMID 33961781]; NOP53 (IntAct/BioGRID) [PMID 28514442]; NOP56 (BioGRID) [PMID 34079125]; NPM1 (IntAct/BioGRID) [PMID 26186194, 28514442, 33961781]; NPM3 (BioGRID) [PMID 33961781]; NR2C2 (BioGRID) [PMID 30463901]; NTRK1 (BioGRID) [PMID 25921289]; NUCB1 (IntAct/BioGRID) [PMID 28514442, 33961781]; NUP43 (BioGRID) [PMID 37689310].
DDX31 interacts with OPRPN (IntAct/BioGRID) [PMID 28514442, 33961781]; ORM1 (IntAct/BioGRID) [PMID 28514442, 33961781]; PARP1 (BioGRID) [PMID 34079125]; PDCD11 (BioGRID) [PMID 33961781]; PIGR (IntAct/BioGRID) [PMID 28514442, 33961781]; PIP (IntAct/BioGRID) [PMID 28514442, 33961781]; PLEKHO1 (IntAct/BioGRID) [PMID 28514442, 33961781]; PLTP (IntAct/BioGRID) [PMID 28514442, 33961781]; PNMA8A (BioGRID) [PMID 33961781]; POLR1E (BioGRID) [PMID 34079125]; POLR1G (BioGRID) [PMID 34079125]; PPIA (BioGRID) [PMID 28514442, 33961781]; PPIB (BioGRID) [PMID 28514442, 33961781]; PPP1CA (IntAct/BioGRID) [PMID 19389623]; PPP2R5A (BioGRID) [PMID 28514442, 33961781]; PPP2R5B (BioGRID) [PMID 28514442, 33961781]; PRKG1 (BioGRID) [PMID 33961781]; PRKRA (BioGRID) [PMID 33961781]; PRR11 (IntAct/BioGRID) [PMID 26186194, 28514442, 33961781]; PRR4 (IntAct/BioGRID) [PMID 28514442, 33961781]; PSMD10 (BioGRID) [PMID 28514442, 33961781]; PTPRB (BioGRID) [PMID 33961781]; PUM3 (IntAct/BioGRID) [PMID 28514442, 33961781]; PURG (BioGRID) [PMID 33961781]; QSOX1 (IntAct/BioGRID) [PMID 28514442, 33961781].
DDX31 interacts with RAC1 (BioGRID) [PMID 31871319]; RAF1 (BioGRID) [PMID 36244648]; RARA (BioGRID) [PMID 26186194, 28514442, 33961781]; RBM28 (BioGRID) [PMID 33961781]; RBM34 (IntAct/BioGRID) [PMID 28514442, 33961781]; RBM4 (IntAct/BioGRID) [PMID 28514442]; RBM4B (BioGRID) [PMID 33961781]; RHOA (BioGRID) [PMID 31871319]; RHOB (BioGRID) [PMID 31871319, 34079125]; RHOD (BioGRID) [PMID 31871319]; RHOF (BioGRID) [PMID 31871319]; RIOK1 (BioGRID) [PMID 35271311]; RNF151 (BioGRID) [PMID 33961781]; RNF2 (BioGRID) [PMID 24457600]; RPL10 (BioGRID) [PMID 33961781]; RPL10A (BioGRID) [PMID 33961781]; RPL11 (BioGRID) [PMID 33961781]; RPL13 (BioGRID) [PMID 33961781]; RPL13A (BioGRID) [PMID 33961781]; RPL14 (IntAct/BioGRID) [PMID 26186194, 28514442, 33961781]; RPL17 (BioGRID) [PMID 33961781]; RPL18A (IntAct/BioGRID) [PMID 28514442, 33961781]; RPL19 (BioGRID) [PMID 33961781]; RPL22 (BioGRID) [PMID 33961781]; RPL23A (BioGRID) [PMID 33961781].
DDX31 interacts with RPL23AP32 (BioGRID) [PMID 33961781]; RPL26 (BioGRID) [PMID 33961781]; RPL26L1 (IntAct/BioGRID) [PMID 28514442, 33961781]; RPL27A (BioGRID) [PMID 33961781]; RPL28 (BioGRID) [PMID 33961781]; RPL3 (BioGRID) [PMID 33961781]; RPL30 (IntAct/BioGRID) [PMID 28514442, 33961781]; RPL31 (BioGRID) [PMID 33961781, 34079125]; RPL35 (BioGRID) [PMID 33961781]; RPL36 (BioGRID) [PMID 33961781]; RPL37A (IntAct/BioGRID) [PMID 28514442, 33961781]; RPL4 (BioGRID) [PMID 33961781]; RPL7A (BioGRID) [PMID 33961781]; RPL7L1 (BioGRID) [PMID 33961781]; RPL8 (BioGRID) [PMID 33961781]; RPLP0 (BioGRID) [PMID 33961781]; RPS10 (BioGRID) [PMID 33961781]; RPS14 (IntAct/BioGRID) [PMID 28514442, 33961781]; RPS19 (BioGRID) [PMID 33961781]; RPS24 (BioGRID) [PMID 34079125]; RPS3A (BioGRID) [PMID 33961781]; RPS6 (IntAct/BioGRID) [PMID 29568061, 33961781, 34079125]; RPS8 (BioGRID) [PMID 33961781]; RPSA (BioGRID) [PMID 33961781]; RRP1B (IntAct) [PMID 20926688].
DDX31 interacts with RRP8 (IntAct/BioGRID) [PMID 28514442, 33961781]; RSL1D1 (BioGRID) [PMID 33961781]; SART3 (IntAct/BioGRID) [PMID 28514442, 33961781]; SCARNA22 (BioGRID) [PMID 22751105]; SCGB1D1 (IntAct/BioGRID) [PMID 28514442, 33961781]; SCGB1D2 (IntAct/BioGRID) [PMID 28514442, 33961781]; SCGB2A1 (IntAct/BioGRID) [PMID 28514442, 33961781]; SERPINA1 (IntAct/BioGRID) [PMID 28514442, 33961781]; SERPINA3 (IntAct/BioGRID) [PMID 28514442, 33961781]; SERPINB3 (IntAct/BioGRID) [PMID 28514442, 33961781]; SERPINC1 (IntAct/BioGRID) [PMID 28514442, 33961781]; SIRT6 (BioGRID) [PMID 34244565]; SIRT7 (BioGRID) [PMID 22586326]; SLFN11 (BioGRID) [PMID 33536335]; SMURF1 (BioGRID) [PMID 34662580]; SNRNP40 (BioGRID) [PMID 37689310]; SNRNP70 (BioGRID) [PMID 29802200]; SRP14 (IntAct/BioGRID) [PMID 30021884, 33961781]; SRP68 (IntAct/BioGRID) [PMID 28514442]; SRPK2 (BioGRID) [PMID 33961781]; SRPK3 (BioGRID) [PMID 33961781]; SRSF1 (BioGRID) [PMID 33961781]; SRSF4 (BioGRID) [PMID 33961781]; SRSF5 (BioGRID) [PMID 33961781]; SRSF6 (BioGRID) [PMID 33961781].
DDX31 interacts with STAU1 (IntAct/BioGRID) [PMID 28514442, 33961781]; SURF6 (BioGRID) [PMID 33961781]; TCN1 (IntAct/BioGRID) [PMID 28514442, 33961781]; TF (IntAct/BioGRID) [PMID 28514442, 33961781]; THBS1 (IntAct/BioGRID) [PMID 28514442, 33961781]; TIPARP (BioGRID) [PMID 35439318]; TTR (IntAct/BioGRID) [PMID 28514442, 33961781]; UTP4 (BioGRID) [PMID 34079125]; WDR46 (BioGRID) [PMID 28514442, 33961781]; YBX2 (BioGRID) [PMID 33961781]; ZBTB47 (BioGRID) [PMID 33961781]; ZBTB7A (BioGRID) [PMID 26446488]; ZC3H10 (BioGRID) [PMID 33961781]; ZC3H3 (BioGRID) [PMID 26186194, 33961781]; ZG16B (IntAct/BioGRID) [PMID 28514442, 33961781]; ZNF2 (IntAct/BioGRID) [PMID 28514442]; ZNF330 (BioGRID) [PMID 34079125]; ZNF346 (BioGRID) [PMID 33961781]; ZNF467 (BioGRID) [PMID 33961781]; ZNF48 (BioGRID) [PMID 33961781]; ZNF512 (IntAct/BioGRID) [PMID 28514442, 33961781]; ZNF524 (BioGRID) [PMID 33961781]; ZNF668 (BioGRID) [PMID 33961781]; ZNF692 (IntAct/BioGRID) [PMID 28514442, 33961781]; ZNF71 (IntAct/BioGRID) [PMID 28514442, 33961781].